GO term: MHC class I protein complex
Species: Bos taurus
Database: Gene Ontology annotations
Description: A transmembrane protein complex composed of a MHC class I alpha chain and an invariant beta2-microglobin chain, and with or without a bound peptide antigen. Class I here refers to classical class I molecules.
Identifier: GO:0042612
Parent terms: is a MHC protein complex
Aspect: cellular component
Evidence codes: IEA electronic annotation

Genes annotated directly (1):
- B2M (beta-2-microglobulin): part of, IEA
